# PMC9081434-DataSheet3.xlsx-down-id

Organism: Homo sapiens
Source: Enrichr library Rummagene signatures
Set type: gene sets mined from supplementary tables of open-access papers
Resource: https://rummagene.com/

Labelled down (229):
SLC19A2, FOSL1, FOLR2, KLF4, NRGN, NFKBIA, GADD45B, HLA-DQB2, ADRB2, CCL4L2, ITGA5, NR1D2, IL18R1, SPATA2L, CXCL2, IL33R, UGCG, VIPR1, FAM107A, BATF3, NEDD9, HLA-DQB1, EIF1AX, USP36, NEFM,
AKAP13, KLF10, SLC16A6, TTR, PER3, PPFIBP1, ADGRG3, SLC2A3, CA4, NR4A3, ICAM4, ADAMTS1, CCNT1, FOSB, IL1B, S100A3, PPP1R15A, SPOCK2, CHIT1, FGR, RGS2, RRAD, MLF1, CCN1, CEBPD,
CD83, TFCP2L1, ICAM1, CDC42EP2, ADM, B4GALT5, HYAL1, GPR171, CCNL1, RHOB, CCL4, FOS, CXCL1, KDM6B, IRAK3, DUSP6, MCL1, SLC26A2, KIAA0040, HAS2, CLDN5, FOXO3, MT1X, DUSP1, LAMC3,
IL20RA, PIM1, TRIB1, CDKN1A, ESM1, CCL4L1, BEX2, SERPINB1, RND1, STC1, TIPARP, PTGS2, EGR3, DLK1, AGER, RALA, GBP3, CCL2, RGS16, PTX3, SERPINE1, BMP2, STC2, BEX1, GFPT2,
SGK1, RGCC, NR4A2, SIGLEC15, EGR2, ITPKC, SOSTDC1, DEPP1, HBEGF, ATF3, LIF, SEMA3E, TNIP3, MAFF, PPP1R10, IL18RAP, HPGD, TNFAIP3, EDN1, CEMIP2, RASIP1, EMP1, CX3CL1, TPH1, IER3,
APOLD1, NEFL, EDNRB, SSH1, IER2, UPP1, ACP5, BPIFA1, SLC2A14, FOLR3, MFHAS1, SDC4, KLF6, IRF1, LIMS2, ARC, KDM5D, IL7R, HOMER1, EGR1, F3, SLC6A14, CD69, RELB, ZFP36,
RPS11, TCIM, WARS1, PELI1, SPSB1, GBP2, MMP19, DUSP4, DACH1, OXTR, SOCS3, TAC1, PLA1A, GBP1, JUN, IL4R, MT2A, CYP4F3, FMO2, RGS9, BHLHE40, VPS37B, RAMP3, CYP3A5, PGGHG,
ANKRD1, TMC5, DENND3, SERPINA3, CSF3, IL1R2, SELE, PLK3, ABI3BP, BIRC3, JUND, MAP3K8, PIGA, DDX3Y, ZBTB16, PPRC1, FSTL3, JUNB, ANGPTL4, SPRY4, RGS1, SIK1, NAMPT, KLF9, SLC25A44,
CAMTA1, ST6GALNAC5, NXF3, LONRF1, IDO1, CH25H, EIF1AY, TOB2, FOSL2, CCL20, LMNA, PFKFB3, MMP12, CXCL3, ADAMTS9, MAK, EFCC1, CGA, SLCO4A1, NR4A1, ARID5A, DUSP5, FUT1, LRRC32, ELF3,
PADI2, SCGN, IL6, MTMR12

Study: PMC9081434
